Organism: Xenopus laevis
Source: Xenbase phenotype annotations

Genes whose perturbation gives this phenotype (2):
- fzd7.S (frizzled class receptor 7 S homeolog): morpholino injection PMID:23562607
- fzd7.L (frizzled class receptor 7 L homeolog): morpholino injection PMID:23562607

Phenotype: abnormally decreased length of alimentary system
Abnormal(ly) decreased length of alimentary system (Temporary definition).
Identifier: XPO:0115388
